Gene group: Membrane associated progesterone receptor family
Species: Homo sapiens
Database: HGNC gene groups
Description: References: PMID:23228349.
Identifier: HGNC group 1282

Members (4):
- CYB5D2 (cytochrome b5 domain containing 2)
- PGRMC1 (progesterone receptor membrane component 1)
- PGRMC2 (progesterone receptor membrane component 2)
- NENF (neudesin neurotrophic factor)
